# Perinuclear theca (subcellular location)

Organism: Homo sapiens
Source: Human Protein Atlas

Genes (70):
- IFT43 (intraflagellar transport 43)
- TMEM89 (transmembrane protein 89)
- AFG3L2 (AFG3 like matrix AAA peptidase subunit 2)
- FYB2 (FYN binding protein 2)
- BBS4 (Bardet-Biedl syndrome 4)
- CEP76 (centrosomal protein 76)
- BBS5 (Bardet-Biedl syndrome 5)
- UBR4 (ubiquitin protein ligase E3 component n-recognin 4)
- DCTN3 (dynactin subunit 3)
- CBLN1 (cerebellin 1 precursor)
- PSMD11 (proteasome 26S subunit, non-ATPase 11)
- CAMK2G (calcium/calmodulin dependent protein kinase II gamma)
- KIF20B (kinesin family member 20B)
- ENSG00000267740
- HSPA2 (heat shock protein family A (Hsp70) member 2)
- CYLC2 (cylicin 2)
- HSPA1L (heat shock protein family A (Hsp70) member 1 like)
- DNAL4 (dynein axonemal light chain 4)
- CAV1 (caveolin 1)
- TTC8 (tetratricopeptide repeat domain 8)
- MNS1 (meiosis specific nuclear structural 1)
- ACADM (acyl-CoA dehydrogenase medium chain)
- CEP120 (centrosomal protein 120)
- ACTL7A (actin like 7A)
- CCDC66 (coiled-coil domain containing 66)
- CYB5R3 (cytochrome b5 reductase 3)
- DCTN1 (dynactin subunit 1)
- FAF1 (Fas associated factor 1)
- PSMA6 (proteasome 20S subunit alpha 6)
- TSSK1B (testis specific serine kinase 1B)
- CDK1 (cyclin dependent kinase 1)
- CPTP (ceramide-1-phosphate transfer protein)
- DNAI3 (dynein axonemal intermediate chain 3)
- SLC26A7 (solute carrier family 26 member 7)
- AKT1 (AKT serine/threonine kinase 1)
- HSPA4L (heat shock protein family A (Hsp70) member 4 like)
- CYLC1 (cylicin 1)
- ENSG00000251569
- NDUFA11 (NADH:ubiquinone oxidoreductase subunit A11)
- CSNK2B (casein kinase 2 beta)
- NDUFS4 (NADH:ubiquinone oxidoreductase subunit S4)
- CBLN2 (cerebellin 2 precursor)
- EML4 (EMAP like 4)
- DNAJC5 (DnaJ heat shock protein family (Hsp40) member C5)
- CXorf66 (chromosome X open reading frame 66)
- CC2D2A (coiled-coil and C2 domain containing 2A)
- CBLN4 (cerebellin 4 precursor)
- HSPA8 (heat shock protein family A (Hsp70) member 8)
- VPS37A (VPS37A subunit of ESCRT-I)
- H1-7 (H1.7 linker histone)
- HSPA6 (heat shock protein family A (Hsp70) member 6)
- CCIN (calicin)
- HSPA1B (heat shock protein family A (Hsp70) member 1B)
- TEKT4 (tektin 4)
- CAMK2B (calcium/calmodulin dependent protein kinase II beta)
- HSPA1A (heat shock protein family A (Hsp70) member 1A)
- CAMK2A (calcium/calmodulin dependent protein kinase II alpha)
- CACNA1G (calcium voltage-gated channel subunit alpha1 G)
- PSMD10 (proteasome 26S subunit, non-ATPase 10)
- SLC22A14 (solute carrier family 22 member 14)
- ACTR10 (actin related protein 10)
- RBM5 (RNA binding motif protein 5)
- CAMK2D (calcium/calmodulin dependent protein kinase II delta)
- DYNC2LI1 (dynein cytoplasmic 2 light intermediate chain 1)
- CLPX (caseinolytic mitochondrial matrix peptidase chaperone subunit X)
- ATP2A2 (ATPase sarcoplasmic/endoplasmic reticulum Ca2+ transporting 2)
- PPP4R1 (protein phosphatase 4 regulatory subunit 1)
- MAG (myelin associated glycoprotein)
- RAP1GAP2 (RAP1 GTPase activating protein 2)
- RIBC2 (RIB43A domain with coiled-coils 2)
